Organism: Saccharomyces cerevisiae S288C
Source: Saccharomyces Genome Database phenotype annotations

Genes whose perturbation gives this phenotype (77):
- AGC1 (citrin): null, heterozygous diploid, systematic mutation set PMID:24360837
- ALG5 (dolichyl-phosphate beta-glucosyltransferase): null, heterozygous diploid, systematic mutation set PMID:24360837
- BSD2 (Bsd2p): null, homozygous diploid, systematic mutation set PMID:24360837
- CAF40 (CCR4-NOT core subunit CAF40): null, heterozygous diploid, systematic mutation set PMID:24360837
- CDA2 (chitin deacetylase CDA2): null, heterozygous diploid, systematic mutation set PMID:24360837
- CMD1 (calmodulin): null, heterozygous diploid, systematic mutation set PMID:24360837
- COQ11 (ubiquinone biosynthesis protein COQ11): null, heterozygous diploid, systematic mutation set PMID:24360837
- CYC8 (transcription regulator CYC8): null, heterozygous diploid, systematic mutation set PMID:24360837
- ECM38 (gamma-glutamyltransferase): null, heterozygous diploid, systematic mutation set PMID:24360837
- ERG24 (delta(14)-sterol reductase): null, heterozygous diploid, systematic mutation set PMID:24360837
- ERG5 (C-22 sterol desaturase): null, homozygous diploid, systematic mutation set PMID:24360837
- ERG7 (lanosterol synthase ERG7): null, heterozygous diploid, systematic mutation set PMID:24360837
- EXG1 (glucan 1,3-beta-glucosidase): null, heterozygous diploid, systematic mutation set PMID:24360837
- GCV2 (glycine decarboxylase subunit P): null, heterozygous diploid, systematic mutation set PMID:24360837
- GGC1 (Ggc1p): null, homozygous diploid, systematic mutation set PMID:24360837
- GID11 (Gid11p): null, homozygous diploid, systematic mutation set PMID:24360837
- HAL5 (protein kinase HAL5): null, heterozygous diploid, systematic mutation set PMID:24360837; null, homozygous diploid, systematic mutation set PMID:24360837
- HAL9 (Hal9p): null, homozygous diploid, systematic mutation set PMID:24360837
- HXT12 (pseudo): null, homozygous diploid, systematic mutation set PMID:24360837
- JIP4 (Jip4p): null, heterozygous diploid, systematic mutation set PMID:24360837; null, homozygous diploid, systematic mutation set PMID:24360837
- KES1 (oxysterol-binding protein KES1): null, homozygous diploid, systematic mutation set PMID:24360837
- KRE28 (Kre28p): null, heterozygous diploid, systematic mutation set PMID:24360837
- MIH1 (putative tyrosine protein phosphatase MIH1): null, heterozygous diploid, systematic mutation set PMID:24360837
- MRH4 (ATP-dependent RNA helicase): null, homozygous diploid, systematic mutation set PMID:24360837
- MRM1 (Mrm1p): null, homozygous diploid, systematic mutation set PMID:24360837
- MRP7 (mitochondrial 54S ribosomal protein bL27m MRP7): null, homozygous diploid, systematic mutation set PMID:24360837
- MRPL13 (mitochondrial 54S ribosomal protein mL50 MRPL13): null, homozygous diploid, systematic mutation set PMID:24360837
- MRPL15 (mitochondrial 54S ribosomal protein mL57 MRPL15): null, heterozygous diploid, systematic mutation set PMID:24360837
- MRPL16 (mitochondrial 54S ribosomal protein uL16m MRPL16): null, homozygous diploid, systematic mutation set PMID:24360837
- MRPL17 (mitochondrial 54S ribosomal protein mL46 MRPL17): null, homozygous diploid, systematic mutation set PMID:24360837
- MRPL19 (mitochondrial 54S ribosomal protein uL11m MRPL19): null, heterozygous diploid, systematic mutation set PMID:24360837
- MRPL31 (mitochondrial 54S ribosomal protein mL60 MRPL31): null, homozygous diploid, systematic mutation set PMID:24360837
- MRPL35 (mitochondrial 54S ribosomal protein mL38 MRPL35): null, heterozygous diploid, systematic mutation set PMID:24360837
- MRPL37 (mitochondrial 54S ribosomal protein mL54 MRPL37): null, homozygous diploid, systematic mutation set PMID:24360837
- MRPL9 (mitochondrial 54S ribosomal protein uL3m MRPL9): null, homozygous diploid, systematic mutation set PMID:24360837
- MRPS5 (mitochondrial 37S ribosomal protein uS5m MRPS5): null, homozygous diploid, systematic mutation set PMID:24360837
- MSD1 (aspartate--tRNA ligase MSD1): null, heterozygous diploid, systematic mutation set PMID:24360837
- MSE1 (glutamate--tRNA ligase MSE1): null, homozygous diploid, systematic mutation set PMID:24360837
- MSF1 (phenylalanine--tRNA ligase): null, homozygous diploid, systematic mutation set PMID:24360837
- MSH1 (mismatch repair ATPase MSH1): null, homozygous diploid, systematic mutation set PMID:24360837
- MSH2 (mismatch repair ATPase MSH2): null, heterozygous diploid, systematic mutation set PMID:24360837
- NAM2 (leucine--tRNA ligase NAM2): null, homozygous diploid, systematic mutation set PMID:24360837
- NUT1 (Nut1p): null, homozygous diploid, systematic mutation set PMID:24360837
- PET123 (mitochondrial 37S ribosomal protein mS26 PET123): null, homozygous diploid, systematic mutation set PMID:24360837
- PPA2 (inorganic diphosphatase PPA2): null, homozygous diploid, systematic mutation set PMID:24360837
- PRE6 (proteasome core particle subunit alpha 4): null, heterozygous diploid, systematic mutation set PMID:24360837
- PSY4 (Psy4p): null, homozygous diploid, systematic mutation set PMID:24360837
- RHO1 (Rho family GTPase RHO1): null, heterozygous diploid, systematic mutation set PMID:24360837
- RIM1 (Rim1p): null, homozygous diploid, systematic mutation set PMID:24360837
- RIM2 (Rim2p): null, heterozygous diploid, systematic mutation set PMID:24360837
- RML2 (mitochondrial 54S ribosomal protein uL2m RML2): null, homozygous diploid, systematic mutation set PMID:24360837
- RPO41 (DNA-directed RNA polymerase): null, homozygous diploid, systematic mutation set PMID:24360837
- RSM27 (mitochondrial 37S ribosomal protein mS33 RSM27): null, homozygous diploid, systematic mutation set PMID:24360837
- SEC72 (Sec63 complex subunit SEC72): null, heterozygous diploid, systematic mutation set PMID:24360837
- SLM1 (phosphatidylinositol 4,5-bisphosphate-binding protein): null, homozygous diploid, systematic mutation set PMID:24360837
- SLM5 (asparagine--tRNA ligase SLM5): null, homozygous diploid, systematic mutation set PMID:24360837
- SOV1 (Sov1p): null, homozygous diploid, systematic mutation set PMID:24360837
- SPO22 (Spo22p): null, heterozygous diploid, systematic mutation set PMID:24360837
- SPT16 (chromatin-remodeling protein SPT16): null, heterozygous diploid, systematic mutation set PMID:24360837
- SSQ1 (Hsp70 family ATPase SSQ1): null, homozygous diploid, systematic mutation set PMID:24360837
- TDA10 (putative ATP-dependent kinase): null, heterozygous diploid, systematic mutation set PMID:24360837
- THR4 (threonine synthase THR4): null, heterozygous diploid, systematic mutation set PMID:24360837
- TRK1 (Trk1p): null, homozygous diploid, systematic mutation set PMID:24360837
- TUP1 (chromatin-silencing transcriptional regulator TUP1): null, heterozygous diploid, systematic mutation set PMID:24360837
- WHI3 (mRNA-binding protein WHI3): null, heterozygous diploid, systematic mutation set PMID:24360837; null, homozygous diploid, systematic mutation set PMID:24360837
- YAP3 (Yap3p): null, homozygous diploid, systematic mutation set PMID:24360837
- YBR113W: null, heterozygous diploid, systematic mutation set PMID:24360837
- YDR442W: null, homozygous diploid, systematic mutation set PMID:24360837
- YGR237C (uncharacterized protein): null, heterozygous diploid, systematic mutation set PMID:24360837
- YIL014C-A (uncharacterized protein): null, homozygous diploid, systematic mutation set PMID:24360837
- YIL060W (uncharacterized protein): null, homozygous diploid, systematic mutation set PMID:24360837
- YIL067C (uncharacterized protein): null, homozygous diploid, systematic mutation set PMID:24360837
- YLR280C: null, heterozygous diploid, systematic mutation set PMID:24360837
- YLR294C: null, heterozygous diploid, systematic mutation set PMID:24360837
- YLR297W (uncharacterized protein): null, heterozygous diploid, systematic mutation set PMID:24360837
- YME2 (Yme2p): null, homozygous diploid, systematic mutation set PMID:24360837
- YNL184C (uncharacterized protein): null, heterozygous diploid, systematic mutation set PMID:24360837

Phenotype: resistance to chemicals: decreased (benzethonium chloride)
Parent terms: is a resistance to chemicals: decreased
